Disease: retinitis pigmentosa 2
Species: Xenopus laevis
Database: Alliance of Genome Resources disease annotations
Description: A retinitis pigmentosa that has material basis in mutation in the RP2 gene on chromosome Xp11.3.
Identifier: DOID:0110415
Synonyms: RP2; RP2-RELATED CONDITION; RP2-RELATED DISORDERS
Parent terms: is a X-linked monogenic disease; is a retinitis pigmentosa
Evidence codes: IEA electronic annotation

Associated genes (2):
- rp2.L (RP2, ARL3 GTPase activating protein L homeolog): implicated via orthology, IEA based on RP2 (Hsa)
- rp2.S (RP2, ARL3 GTPase activating protein S homeolog): implicated via orthology, IEA based on RP2 (Hsa)
